# PMC3728595-srep02327-s1.pdf-13-PIM2 PIM2

Organism: Homo sapiens
Source: Enrichr library Rummagene kinases
Set type: gene sets mined from supplementary tables of open-access papers
Resource: https://rummagene.com/

Genes (77):
MLEC GIGYF1 TPTEP2-CSNK1E TMEM165 CARF CSNK1E SIK3 ADA FLOT2 SRP19 CLCC1 GUCD1 MET PCED1A LDLR DNAJB11 MOB1B GLB1 RTN3 DAP TRAPPC14 PRKY CD22 NDUFV2 PITPNM1
WFS1 FDX1 DDR1 RUBCNL CDC42BPB RPN1 SSR1 PHYHD1 GMIP SMPD2 BLK MRPL33 SLC1A4 FUS PREB DSTN ITGB7 EPHB6 PRKX LEMD2 LAMP2 ST8SIA4 MICAL3 PSPH ZFP90
COPG1 MLLT6 HIP1R ORC3 XPO6 SCAF8 TNRC6C ATP5MGL KDM6B KDELR1 CADM1 MSRB2 TTC39C HYOU1 EHMT2 ATXN2L ATG4A ABR IL21R FBXL12 CCR2 CDK6 RAP1GDS1 TM9SF2 ATP5MG
PURB MAN1A2

Study: PMC3728595
